# Hypoglycinemia

Organism: Homo sapiens
Source: Human Phenotype Ontology gene annotations

An abnormally reduced concentration of glycine in the blood.

Genes with this phenotype in their diseases (2):
- PSAT1 (phosphoserine aminotransferase 1): PSAT deficiency (OMIM:610992, 2/2)
- PHGDH (phosphoglycerate dehydrogenase): 3-phosphoglycerate dehydrogenase deficiency, infantile/juvenile form (ORPHA:79351, very frequent)

Identifier: HP:0012277
Synonyms: Low blood glycine levels
Parent terms: is a Abnormal circulating glycine concentration
